ceramide metabolic process
Caenorhabditis elegans, Gene Ontology annotations

The chemical reactions and pathways involving ceramides, any N-acylated sphingoid.

Identifier: GO:0006672
Synonyms: ceramide metabolism
Parent terms: is a sphingolipid metabolic process
Child terms with annotated genes: ganglioside metabolic process (1); glycosylceramide metabolic process (10); ceramide biosynthetic process (24); ceramide catabolic process (9)
Aspect: biological process
Evidence codes: IEA electronic annotation

Genes annotated directly (1):
- W02F12.2 (Alkaline ceramidase): involved in, IEA

Further genes annotated to more specific terms (32):
asm-3, asm-2, R08F11.1, sms-3, sms-1, R05D11.9, F53B1.2, sms-2, gba-1, hyl-1, cgt-2, hyl-2, gba-4, sptl-3, hpo-13, gba-3, asm-1, ceh-93, sms-5, mlt-8, F33D4.4, sptl-2, T27F6.6, cgt-3, lagr-1,
sptl-1, F52C9.3, ttm-5, C29E4.10, cgt-1, gba-2, fath-1
